Organism: Homo sapiens
Source: Harmonizome dataset GO Biological Process Annotations 2023
Set type: biological process
Association: gene-biological process associations from curated gene annotations
Measurement: association by literature curation

Genes (15):
AKAP5, CACNA1C, CACNA1D, DRD5, FTMT, FXN, GUCA1A, ISCU, NF1, NOS1, NOS2, NOS3, ORAI1, PARK7, STIM1

Gene set: positive regulation of lyase activity
Any process that activates or increases the frequency, rate or extent of lyase activity, the catalysis of the cleavage of C-C, C-O, C-N and other bonds by other means than by hydrolysis or oxidation, or conversely adding a group to a double bond. (Gene Ontology, GO_0051349)
Link: http://amigo.geneontology.org/amigo/term/GO_0051349
